Organism: Sus scrofa
Source: Gene Ontology annotations
Aspect: molecular function
Evidence codes: IBA biological aspect of ancestor; IEA electronic annotation

Genes annotated directly (1):
- ABCB6 (ATP binding cassette subfamily B member 6): enables, IEA; IBA

GO term: ABC-type heme transporter activity
Catalysis of the reaction: ATP + H2O + heme(in) = ADP + phosphate + heme(out).
Identifier: GO:0015439
Synonyms: ATP-dependent heme transmembrane transporter activity; haem-transporting ATPase activity; heme-transporting ATPase activity
Parent terms: is a heme transmembrane transporter activity; is a ABC-type transporter activity
